# COQ7

Organism: Homo sapiens
Source: miEAA, miRTarBase mature

microRNAs (61):
- hsa-miR-1-3p
- hsa-miR-1267
- hsa-miR-1304-3p
- hsa-miR-137-3p
- hsa-miR-193a-3p
- hsa-miR-193b-3p
- hsa-miR-202-5p
- hsa-miR-206
- hsa-miR-216a-5p
- hsa-miR-224-5p
- hsa-miR-3176
- hsa-miR-3187-3p
- hsa-miR-337-3p
- hsa-miR-3622a-3p
- hsa-miR-3622b-3p
- hsa-miR-3650
- hsa-miR-3652
- hsa-miR-3664-5p
- hsa-miR-367-5p
- hsa-miR-3671
- hsa-miR-3685
- hsa-miR-3689d
- hsa-miR-371a-5p
- hsa-miR-371b-5p
- hsa-miR-372-5p
- hsa-miR-373-5p
- hsa-miR-384
- hsa-miR-3922-3p
- hsa-miR-3926
- hsa-miR-3973
- hsa-miR-4423-5p
- hsa-miR-4430
- hsa-miR-4435
- hsa-miR-4639-3p
- hsa-miR-4659a-3p
- hsa-miR-4659b-3p
- hsa-miR-4695-3p
- hsa-miR-4701-5p
- hsa-miR-4742-3p
- hsa-miR-5007-5p
- hsa-miR-513c-5p
- hsa-miR-514b-5p
- hsa-miR-520g-3p
- hsa-miR-520h
- hsa-miR-548s
- hsa-miR-588
- hsa-miR-6071
- hsa-miR-6128
- hsa-miR-613
- hsa-miR-616-5p
- hsa-miR-6499-3p
- hsa-miR-6501-5p
- hsa-miR-6765-3p
- hsa-miR-6787-3p
- hsa-miR-6794-3p
- hsa-miR-6828-3p
- hsa-miR-6875-3p
- hsa-miR-6879-3p
- hsa-miR-7151-3p
- hsa-miR-744-3p
- hsa-miR-942-5p
